# kynurenic acid BOSS

Organism: Homo sapiens
Source: Enrichr library DSigDB
Set type: genes related to a drug: targets, kinase assay hits, perturbation signatures and literature links
Resource: http://tanlab.ucdenver.edu/DSigDB/DSigDBv1.0/

Genes (21):
GPR35, FRK, SHBG, TSTD1, EHMT2, AADAT, ATP8A2, KYNU, IDO1, SLC25A20, AHR, TDP1, HTT, TNF, HK1, DLX3, MPO, IL6, KMO, CBX1, IL10
